GO term: sensory epithelium regeneration
Species: Danio rerio
Database: Gene Ontology annotations
Description: The regrowth of a sensory epithelium following its loss or destruction.
Identifier: GO:0070654
Parent terms: is a epithelium regeneration
Child terms with annotated genes: mechanosensory epithelium regeneration (6)
Aspect: biological process
Evidence codes: IEP expression pattern; IGI genetic interaction; IMP mutant phenotype

Genes annotated directly (5):
- ascl1a (achaete-scute family bHLH transcription factor 1a): acts upstream of or within, IEP PMID:21911394; IGI with insm1a, dkk1b PMID:23000964
- cdh2 (cadherin 2, type 1, N-cadherin (neuronal)): acts upstream of or within, IMP PMID:24154521
- dkk1a (dickkopf WNT signaling pathway inhibitor 1a): acts upstream of or within, IEP PMID:21911394
- insm1a (INSM transcriptional repressor 1a): acts upstream of or within, IGI with hbegfa PMID:23000964; IGI with ascl1a, dkk1b PMID:23000964
- wnt4 (wingless-type MMTV integration site family, member 4): acts upstream of or within, IEP PMID:21911394

Further genes annotated to more specific terms (6):
- pho (phoenix)
- ybx1 (Y box binding protein 1)
- smn1 (survival of motor neuron 1, telomeric)
- ddx20 (DEAD-box helicase 20)
- gemin5 (gem nuclear organelle associated protein 5)
- gmds (GDP-mannose 4,6-dehydratase)
